# endodermal cell fate commitment

Organism: Xenopus tropicalis
Source: Gene Ontology annotations
Aspect: biological process
Evidence codes: ISS sequence or structural similarity

The cell differentiation process that results in commitment of a cell to become part of the endoderm.

Genes annotated directly (1):
- ctr9 (CTR9 homolog, Paf1/RNA polymerase II complex component): acts upstream of or within, ISS

Further genes annotated to more specific terms (2):
eomes, tcf3

Identifier: GO:0001711
Synonyms: endoderm cell fate commitment
Parent terms: is a cell fate commitment involved in formation of primary germ layer; part of endodermal cell differentiation
Child terms with annotated genes: endodermal cell fate specification (2)
